Gene set: Dystonia
Species: Homo sapiens
Database: Harmonizome dataset CTD Gene-Disease Associations
Link: http://ctdbase.org/detail.go?type=disease&acc=MESH:D004421
Set type: disease
Association: gene-disease associations by manual literature curation
Measurement: association by literature curation

Genes (220):
CHRNA4, TOR1A, TH, THAP1, CYP2D6, ATP1A3, GNAL, ACTB, SERAC1, SCP2, GCH1, PRKRA, CIZ1, DRD2, SLC22A2, PRL, KCNH2, DRD1, CYP3A4, BDNF, FOS, HTR2C, CAT, ABCB1, SOD1,
MAPK1, MAPK3, DRD3, EGR1, PENK, HTR1A, HTR2A, CRH, TNF, NUPR1, BAX, CASP3, NPY, CYP2C19, SLC6A4, GAD1, BCL2, CALCA, APP, JUN, SLC6A3, CREB1, NOS2, MAOB, HMGCS1,
TAC1, CYP2C9, DBH, CYP3A5, OPRM1, ARC, CYP2B6, CES2, ACHE, MAPK8, POMC, HRH1, GSK3B, FOSB, IL6, MAOA, DUSP1, NR3C1, NR0B2, CNR1, INS, NGF, RGS2, GDPD3, JUNB,
CAMK4, HTR1B, KCNJ6, GABRG2, BCHE, GFAP, CYP1A2, PPP1R1B, INHBE, HOMER1, CAMK2A, NFKB1, CTNNB1, CASP7, AKT1, CCND1, RELA, SOD2, KCNJ3, GRIN2A, GRIN2B, TAGLN, DEPP1, SERPINA3, WIPI1,
GNAI2, CYP1A1, VEGFA, PDYN, GABRB3, FAS, GABRA1, CYP2E1, NTRK2, SREBF1, FNDC4, CDK5, FABP1, PPP3CA, ASNS, GRIK2, TP53, CASP9, GSTP1, CES1, SLC18A2, GDNF, GRIA2, GJA1, FGF2,
RELN, IFNG, RAPGEF4, SCD, IL1B, CREM, ABCG2, BCL2L1, LSS, COMT, CALM2, NR1I2, RGS4, FCGR2B, SLC2A3, GRIA1, NTS, HMGCR, NGFR, AVP, GRM1, HMOX1, RGS9, GAD2, TUBA4A,
EFNA2, MPO, ATF3, FOSL2, KCNJ5, SNAP25, CASP2, DDIT3, ALDH1A1, ASAH1, PLP1, EGFR, NFKBIA, GRIA3, NR4A1, PTGS2, SREBF2, GH1, CXCL8, GABRA4, SC5D, CXCL2, ADORA2A, TRH, HTR4,
OPRD1, UGT2B17, ST13, SLC22A1, MAP2K1, GADD45A, PER1, EFNB3, GSK3A, PRLR, HPN, CYP11A1, MAPK14, CTSL, INHA, HSPA5, ELK1, CYP2C8, ANXA4, EGR2, PARP1, PVALB, IL10, JUND, CYP2A6,
GRIK5, GSTM1, STAR, DRD4, NR1D1, PRKCD, MAP1B, SLC17A6, CCKBR, NCAN, CXCL1, GABBR1, STAT3, GAP43, HTR1D, LHB, TGFA, HTR7, GRM5, DUSP6
